Abnormal Fetal Cardiomyocyte Proliferation MP:0003567
Mus musculus, Enrichr library MGI Mammalian Phenotype Level 4 2024

Set type: genes associated with a phenotype
Resource: http://www.informatics.jax.org/

Genes (25):
Adam17, Calcrl, Cdkn1b, Cxadr, Fgf16, Fgf9, Gas2l3, Gbe1, Gys1, Hdac2, Hopx, Hsd11b2, Htr2b, Igf2, Jarid2, Kras, Mycn, Naca, Ncoa6, Nfat5, Rbp4, Rbpj, Sos1, Tbx20, Tgfbr3
